Asphyxiating Thoracic Dystrophy 1
Homo sapiens, DisGeNET, all sources

UMLS: C4551856
Class: Disease or Syndrome; Congenital Abnormality

Score 0.3 or more (2):
ATD, TTC21B

Score 0.1 to 0.3 (9):
- IFT140 (intraflagellar transport 140)
- NEK1 (NIMA related kinase 1)
- DYNC2LI1 (dynein cytoplasmic 2 light intermediate chain 1)
- DYNC2H1 (dynein cytoplasmic 2 heavy chain 1)
- BBS10 (Bardet-Biedl syndrome 10)
- TSLIG3C (tRNA splicing ligase complex subunit 3C)
- TMEM256 (transmembrane protein 256)
- DYNLT2B (dynein light chain Tctex-type 2B)
- TMEM256-PLSCR3 (TMEM256-PLSCR3 readthrough (NMD candidate))
